Organism: Drosophila melanogaster
Source: Gene Ontology annotations
Aspect: biological process
Evidence codes: IBA biological aspect of ancestor; IDA direct assay; IMP mutant phenotype

Genes annotated directly (11):
- Aladin (aladin): involved in, IMP PMID:26246606; IBA
- bchs (blue cheese): involved in, IMP PMID:19176804
- IKKepsilon (I-kappaB kinase epsilon): involved in, IMP PMID:19917727
- Klp61F (Kinesin-like protein at 61F): involved in, IDA PMID:17141610
- mei-38 (meiotic 38): involved in, IDA PMID:22140519
- ncd (non-claret disjunctional): involved in, IDA PMID:17141610
- ringer (ringmaker): involved in, IDA PMID:27422099; IBA
- shot (short stop): involved in, IMP PMID:19571116
- wash (washout): involved in, IDA PMID:19633175
- WASp (WASp): involved in, IDA PMID:19633175
- Whamy (WHAMM and JMY related): involved in, IDA PMID:19633175

Genes annotated directly: involved in, IBA (4):
- TTLL6B (Tubulin tyrosine ligase-like 6B)
- pigs (pickled eggs)
- CG13137 (uncharacterized protein)
- TTLL6A (Tubulin tyrosine ligase-like 6A)

Further genes annotated to more specific terms (75):
- Dnai2 (dynein, axonemal, intermediate chain 2)
- Dnaaf3 (Dynein axonemal assembly factor 3)
- Ccdc114 (Coiled-coil domain containing protein 114)
- Mst84Dd (Male-specific RNA 84Dd)
- Mst84Db (Male-specific RNA 84Db)
- CCDC151 (Coiled-coil domain containing protein 151)
- Bug22 (Basal body up regulated gene 22)
- Rsph3 (Radial spoke head protein 3)
- Nop17l (Nop17 like)
- TTLL3A (Tubulin tyrosine ligase-like 3A)
- CG16719 (uncharacterized protein)
- ana1 (anastral spindle 1)
- dtr (defective transmitter release)
- CG10859 (uncharacterized protein)
- TTLL1B (Tubulin tyrosine ligase-like 1B)
- CG6980 (uncharacterized protein)
- CG10068 (uncharacterized protein)
- Mks1 (Meckel syndrome, type 1)
- Mst84Dc (Male-specific RNA 84Dc)
- Spag1 (Spag1 axonemal dynein assembly factor)
- Efa6 (Exchange factor for Arf 6)
- CG10839 (uncharacterized protein)
- ODA-Dnal1 (Outer dynein arm dynein axonemal light chain 1)
- Dhc36C (Dynein heavy chain at 36C)
- CG17687 (uncharacterized protein)
- tctn (tectonic)
- CG13202 (uncharacterized protein)
- Dhc62B (Dynein heavy chain at 62B)
- SAK (Sak kinase)
- Erk7 (Extracellularly regulated kinase 7)
- dila (dilatory)
- CG34107 (uncharacterized protein)
- CG10510 (uncharacterized protein)
- hmw (hemingway)
- Zmynd10 (Zinc finger MYND-type containing 10)
- CG34297 (uncharacterized protein)
- tous (testes of unusual size)
- CG13032 (uncharacterized protein)
- Dnali1 (Dynein axonemal light intermediate chain 1)
- CG12395 (uncharacterized protein)
- Rsph9 (Radial spoke head protein 9)
- CG1571 (uncharacterized protein)
- Rsbp15 (Radial spoke binding protein 15)
- alphaTub84D (alpha-Tubulin at 84D)
- CG7568 (uncharacterized protein)
- nsr (novel spermatogenesis regulator)
- tilB (touch insensitive larva B)
- Cep135 (Centrosomal protein 135kDa)
- CG30259 (uncharacterized protein)
- Klp59D (Kinesin-like protein at 59D)
- Dhc1 (Dynein heavy chain 1)
- kl-2 (male fertility factor kl2)
- Gas8 (Growth arrest specific protein 8)
- l(2)41Ab (lethal (2) 41Ab)
- TTLL1A (Tubulin tyrosine ligase-like 1A)
- Mst84Da (Male-specific RNA 84Da)
- Rsph1 (Radial spoke head protein 1)
- orb2 (orb2)
- Dnaaf5 (Dynein axonemal assembly factor 5)
- Cby (Chibby)
- asl (asterless)
- B9d2 (B9d2)
- TTLL3B (Tubulin tyrosine ligase-like 3B)
- CG9313 (uncharacterized protein)
- CG17118 (uncharacterized protein)
- Dhc98D (Dynein heavy chain at 89D)
- Rsph4a (Radial spoke head protein 4a)
- Dnah3 (dynein, axonemal, heavy chain 3)
- Fmr1 (Fragile X messenger ribonucleoprotein 1)
- kl-3 (male fertility factor kl3)
- Dnaaf6 (Dynein axonemal assembly factor 6)
- mmm (missing minor mitochondria)
- Dnaaf4 (Dynein axonemal assembly factor 4)
- CG10958 (uncharacterized protein)
- Ccdc39 (Coiled-coil domain containing protein 39)

GO term: microtubule bundle formation
A process that results in a parallel arrangement of microtubules.
Identifier: GO:0001578
Synonyms: microtubule bundling
Parent terms: is a microtubule cytoskeleton organization
Child terms with annotated genes: axoneme assembly (76)
